Cell death signalling via NRAGE, NRIF and NADE
Homo sapiens, Harmonizome dataset Reactome Pathways 2014

Link: http://www.reactome.org/PathwayBrowser/#/R-HSA-204998
Set type: pathway

Genes (61):
- AATF (apoptosis antagonizing transcription factor)
- ABR (ABR activator of RhoGEF and GTPase)
- AKAP13 (A-kinase anchoring protein 13)
- APH1A (aph-1A gamma-secretase subunit)
- APH1B (aph-1B gamma-secretase subunit)
- ARHGAP4 (Rho GTPase activating protein 4)
- ARHGEF11 (Rho guanine nucleotide exchange factor 11)
- ARHGEF12 (Rho guanine nucleotide exchange factor 12)
- ARHGEF16 (Rho guanine nucleotide exchange factor 16)
- ARHGEF17 (Rho guanine nucleotide exchange factor 17)
- ARHGEF18 (Rho/Rac guanine nucleotide exchange factor 18)
- ARHGEF2 (Rho/Rac guanine nucleotide exchange factor 2)
- ARHGEF3 (Rho guanine nucleotide exchange factor 3)
- ARHGEF4 (Rho guanine nucleotide exchange factor 4)
- ARHGEF6 (Rac/Cdc42 guanine nucleotide exchange factor 6)
- ARHGEF7 (Rho guanine nucleotide exchange factor 7)
- ARHGEF9 (Cdc42 guanine nucleotide exchange factor 9)
- BAD (BCL2 associated agonist of cell death)
- BCL2L11 (BCL2 like 11)
- BEX3 (brain expressed X-linked 3)
- CASP2 (caspase 2)
- CASP3 (caspase 3)
- ECT2 (epithelial cell transforming 2)
- FGD1 (FYVE, RhoGEF and PH domain containing 1)
- FGD2 (FYVE, RhoGEF and PH domain containing 2)
- FGD3 (FYVE, RhoGEF and PH domain containing 3)
- FGD4 (FYVE, RhoGEF and PH domain containing 4)
- ITGB3BP (integrin subunit beta 3 binding protein)
- ITSN1 (intersectin 1)
- KALRN (kalirin RhoGEF kinase)
- MAGED1 (MAGE family member D1)
- MAPK8 (mitogen-activated protein kinase 8)
- MCF2 (MCF.2 cell line derived transforming sequence)
- MCF2L (MCF.2 cell line derived transforming sequence like)
- NCSTN (nicastrin)
- NET1 (neuroepithelial cell transforming 1)
- NGEF (neuronal guanine nucleotide exchange factor)
- NGF (nerve growth factor)
- NGFR (nerve growth factor receptor)
- OBSCN (obscurin, cytoskeletal calmodulin and titin-interacting RhoGEF)
- PLEKHG2 (pleckstrin homology and RhoGEF domain containing G2)
- PLEKHG5 (pleckstrin homology and RhoGEF domain containing G5)
- PSEN2 (presenilin 2)
- PSENEN (presenilin enhancer, gamma-secretase subunit)
- RAC1 (Rac family small GTPase 1)
- RASGRF2 (Ras protein specific guanine nucleotide releasing factor 2)
- RPS27A (ribosomal protein S27a)
- SOS1 (SOS Ras/Rac guanine nucleotide exchange factor 1)
- SOS2 (SOS Ras/Rho guanine nucleotide exchange factor 2)
- SQSTM1 (sequestosome 1)
- TIAM1 (TIAM Rac1 associated GEF 1)
- TIAM2 (TIAM Rac1 associated GEF 2)
- TRAF6 (TNF receptor associated factor 6)
- TRIO (trio Rho guanine nucleotide exchange factor)
- UBA52 (ubiquitin A-52 residue ribosomal protein fusion product 1)
- UBB (ubiquitin B)
- UBC (ubiquitin C)
- VAV1 (vav guanine nucleotide exchange factor 1)
- VAV2 (vav guanine nucleotide exchange factor 2)
- VAV3 (vav guanine nucleotide exchange factor 3)
- YWHAE (tyrosine 3-monooxygenase/tryptophan 5-monooxygenase activation protein epsilon)
